Organism: Homo sapiens
Source: Harmonizome dataset MotifMap Predicted Transcription Factor Targets (part 4 of 4)
Set type: transcription factor
Association: target gene-transcription factor associations predicted using known transcription factor binding site motifs
Measurement: association by computational motif search

Genes, continued:
PRR15L, PRR16, PRR18, PRR19, PRR23B, PRR3, PRR5, PRR5-ARHGAP8, PRR5L, PRR9, PRRC1, PRRC2B, PRRC2C, PRRG1, PRRG2, PRRG3, PRRG4, PRRT1, PRRT4, PRRX2, PRSS1, PRSS16, PRSS21, PRSS22, PRSS23,
PRSS27, PRSS3, PRSS38, PRSS3P2, PRSS40A, PRSS42P, PRSS45P, PRSS46P, PRSS48, PRSS50, PRSS54, PRSS55, PRSS56, PRSS57, PRSS58, PRTFDC1, PRUNE1, PRUNE2, PRX, PRXL2A, PRXL2B, PSCA, PSD, PSD2, PSD4,
PSEN1, PSEN2, PSIP1, PSMA1, PSMA2, PSMA4, PSMA5, PSMA6, PSMA7, PSMB10, PSMB11, PSMB3, PSMB4, PSMB5, PSMB8, PSMB9, PSMC1, PSMC2, PSMC3, PSMC5, PSMC6, PSMD1, PSMD14, PSMD2, PSMD6,
PSMD6-AS2, PSMD7, PSME1, PSME3IP1, PSMF1, PSMG1, PSMG3, PSORS1C1, PSORS1C3, PSPH, PSPN, PSTPIP1, PTBP2, PTCD2, PTCD3, PTCH1, PTCH2, PTDSS1, PTEN, PTF1A, PTGDR, PTGDS, PTGER2, PTGR2, PTGS1,
PTH, PTH1R, PTH2, PTH2R, PTK2, PTK2B, PTK6, PTK7, PTMS, PTN, PTOV1, PTP4A2, PTPA, PTPDC1, PTPMT1, PTPN1, PTPN12, PTPN13, PTPN14, PTPN18, PTPN2, PTPN21, PTPN22, PTPN3, PTPN4,
PTPN5, PTPN6, PTPRA, PTPRC, PTPRCAP, PTPRE, PTPRF, PTPRG, PTPRJ, PTPRK, PTPRM, PTPRN, PTPRO, PTPRQ, PTPRR, PTPRS, PTPRT, PTPRVP, PTPRZ1, PTRH1, PTRHD1, PTTG1IP, PTTG2, PUDP, PUF60,
PUM3, PURG, PUS7, PVALB, PVALEF, PVT1, PWP1, PWWP2A, PWWP2B, PXDC1, PXDN, PXN, PXN-AS1, PYCARD, PYCR1, PYCR2, PYDC1, PYGL, PYGO2, PYHIN1, PYROXD1, PYROXD2, PYY, QARS, QPCT,
QRFP, QRFPR, QRICH1, QRICH2, QRSL1, QSER1, QSOX1, QTMAN, QTRT2, R3HCC1, R3HCC1L, R3HDM1, R3HDM2, RAB10, RAB11A, RAB11FIP1, RAB11FIP2, RAB11FIP3, RAB11FIP4, RAB15, RAB17, RAB19, RAB1B, RAB20, RAB22A,
RAB24, RAB25, RAB26, RAB28, RAB2A, RAB2B, RAB30, RAB31, RAB33A, RAB34, RAB35, RAB36, RAB37, RAB39B, RAB3A, RAB3B, RAB3GAP1, RAB3GAP2, RAB3IL1, RAB41, RAB42, RAB43, RAB44, RAB4A, RAB5B,
RAB5C, RAB5IF, RAB8A, RAB9B, RABAC1, RABEPK, RABGAP1, RABGAP1L, RABGEF1, RABGGTA, RABL3, RABL6, RAC2, RACGAP1, RAD23B, RAD50, RAD51AP1, RAD51B, RAD51C, RAD51D, RAD52, RAD54L, RAD54L2, RAD9B, RADIL,
RADX, RAET1E, RAET1G, RAF1, RAG1, RAI1, RAI14, RALA, RALB, RALBP1, RALGAPA1, RALGAPA2, RALGAPB, RALGPS1, RALY, RALYL, RAMP1, RAMP2, RANBP1, RANBP10, RANBP17, RANBP9, RAP1A, RAP1B, RAP1GAP,
RAP1GAP2, RAP1GDS1, RAPGEF1, RAPGEF2, RAPGEF3, RAPGEF4, RAPGEF5, RAPGEFL1, RARA, RARB, RARG, RARRES2, RARS1, RARS2, RASA1, RASA2, RASA4, RASA4B, RASAL1, RASAL2, RASD1, RASD2, RASGEF1C, RASGRF1, RASGRF2,
RASGRP1, RASGRP2, RASIP1, RASL10B, RASL11B, RASL12, RASSF1, RASSF10, RASSF2, RASSF3, RASSF4, RASSF5, RASSF7, RASSF8, RASSF8-AS1, RASSF9, RAVER2, RB1CC1, RBAKDN, RBBP4, RBBP6, RBBP7, RBBP8NL, RBBP9, RBCK1,
RBFOX1, RBFOX3, RBM14, RBM14-RBM4, RBM15, RBM17, RBM19, RBM20, RBM24, RBM26, RBM3, RBM33, RBM34, RBM4, RBM42, RBM45, RBM46, RBM47, RBM5, RBM7, RBMS2, RBMS3, RBMX2, RBMXL2, RBP2,
RBP3, RBP4, RBP5, RBPJ, RBPMS, RBPMS2, RC3H1, RC3H2, RCAN1, RCAN2, RCAN3, RCBTB2, RCC1, RCE1, RCL1, RCN1, RCN2, RCOR1, RCOR2, RCOR3, RCSD1, RCVRN, RD3L, RDH10, RDH13,
RDH16, RDH5, RDM1, RDX, RECQL5, REEP2, REEP3, REEP4, REG1A, REG3A, REG3G, RELA, RELB, RELCH, RELN, RELT, REM1, REM2, REN, REPIN1, REPS1, REPS2, RER1, RERE, RERG,
RERGL, REST, RET, RETN, RETREG1, RETREG2, RETSAT, REV3L, REX1BD, REXO1, REXO4, REXO6P, RFC2, RFK, RFLNA, RFX3, RFX4, RFX7, RGL1, RGL2, RGL3, RGMA, RGP1, RGPD4, RGS1,
RGS10, RGS12, RGS13, RGS14, RGS16, RGS18, RGS22, RGS3, RGS5, RGS6, RGS7, RGS7BP, RGS8, RGS9, RHBDD1, RHBDD3, RHBDF1, RHBDF2, RHBDL1, RHBDL2, RHBDL3, RHBG, RHCG, RHEB, RHEBL1,
RHEX, RHNO1, RHOA, RHOB, RHOBTB1, RHOBTB2, RHOBTB3, RHOC, RHOD, RHOH, RHOJ, RHOQ, RHOT1, RHOT2, RHOV, RHOXF1, RHOXF2B, RHPN1, RIBC1, RIC8A, RIF1, RIIAD1, RILP, RIMBP3C, RIMKLB,
RIMS1, RIMS2, RIMS3, RIN1, RIN2, RIN3, RING1, RINT1, RIOX1, RIOX2, RIPK2, RIPK3, RIPOR1, RIPOR2, RIPOR3, RIPPLY1, RIPPLY2, RLIG1, RLN2, RMC1, RMDN3, RMND5A, RMST, RNA5SP244, RNASE1,
RNASE13, RNASE2, RNASE2CP, RNASE3, RNASE4, RNASE6, RNASE7, RNASE8, RNASEH1, RND2, RND3, RNF103, RNF11, RNF112, RNF113B, RNF114, RNF115, RNF123, RNF128, RNF13, RNF130, RNF133, RNF138, RNF14, RNF144A,
RNF144B, RNF145, RNF157, RNF166, RNF167, RNF175, RNF183, RNF185, RNF19B, RNF2, RNF20, RNF207, RNF213, RNF214, RNF215, RNF216, RNF216-IT1, RNF217, RNF220, RNF222, RNF223, RNF24, RNF25, RNF31, RNF38,
RNF39, RNF40, RNF41, RNF43, RNF5, RNF5P1, RNF6, RNF8, RNFT1, RNGTT, RNH1, RNPEP, RNPEPL1, RNU11, RNU4ATAC, RNU5E-1, RNU6-16P, RNU6-28P, RNU6-31P, RNU6-53P, RNU6-67P, RNY4, ROBO1, ROBO2, ROBO3,
ROBO4, ROM1, ROMO1, ROPN1, ROR1, ROR2, RORB, RORC, RP1, RP2, RP9, RP9P, RPA1, RPA3, RPAIN, RPAP1, RPE, RPF2, RPGR, RPGRIP1, RPH3A, RPL10, RPL10L, RPL11, RPL13A,
RPL13AP20, RPL13AP3, RPL18, RPL18A, RPL21P44, RPL22, RPL23AP32, RPL23P8, RPL24, RPL26, RPL27, RPL29, RPL3, RPL30, RPL34, RPL35, RPL35A, RPL38, RPL39L, RPL3L, RPL4, RPL5, RPL8, RPLP0, RPLP1,
RPN2, RPP21, RPP30, RPP38, RPRD1A, RPRD1B, RPRD2, RPRML, RPS10-NUDT3, RPS12, RPS14P3, RPS18, RPS19BP1, RPS2, RPS26, RPS26P11, RPS29, RPS3, RPS4X, RPS5, RPS6, RPS6KA1, RPS6KA2-IT1, RPS6KA4, RPS6KA5,
RPS6KB1, RPS6KC1, RPS6KL1, RPS7, RPSA, RPTOR, RRAGB, RRAGC, RRAS, RRAS2, RRBP1, RREB1, RRM2, RRN3, RRN3P1, RRP1, RRP12, RRP1B, RRP36, RRP7BP, RRP8, RRP9, RSAD2, RSF1, RSKR,
RSPH10B, RSPH3, RSPH4A, RSPO1, RSPO3, RSPO4, RSRC1, RSRC2, RTCB, RTEL1-TNFRSF6B, RTF1, RTKN, RTL1, RTL10, RTL9, RTN3, RTN4, RTN4R, RTN4RL1, RTP1, RTP2, RTP3, RTP4, RTRAF, RTTN,
RUBCN, RUBCNL, RUFY1, RUFY3, RUFY4, RUNDC3A, RUNX1, RUNX1-IT1, RUNX2, RUNX3, RUSC1, RUSC1-AS1, RUSC2, RUSF1, RUVBL1, RWDD2A, RXFP1, RXFP3, RXFP4, RXRA, RXRB, RXRG, RYBP, RYR1, RYR2,
RYR3, S100A1, S100A10, S100A11, S100A13, S100A14, S100A3, S100A4, S100A5, S100A6, S100A8, S100A9, S100G, S100P, S100PBP, S100Z, S1PR3, S1PR4, SAA1, SAA2-SAA4, SAA3P, SAA4, SAAL1, SACK1A, SACK1B,
SACK1E, SACK1F, SACK1G, SACK1H, SAFB, SAFB2, SAG, SALL1, SALL2, SAMD11, SAMD12, SAMD12-AS1, SAMD13, SAMD14, SAMD15, SAMD3, SAMD4A, SAMD4B, SAMD5, SAMM50, SAMSN1, SAMSN1-AS1, SANBR, SAP18, SAP30BP,
SAP30L, SARM1, SARNP, SARS1, SARS2, SART3, SASH1, SASH3, SAT1, SATB2-AS1, SAXO1, SAXO4, SAXO5, SAXO6, SBF1, SBK2, SBNO2, SBSN, SCAF8, SCAMP2, SCAMP3, SCAMP5, SCAND1, SCAP, SCAPER,
SCARA5, SCARB1, SCARF2, SCARNA1, SCARNA10, SCARNA15, SCARNA17, SCARNA18, SCARNA21, SCARNA3, SCARNA7, SCD, SCEL, SCFD1, SCG5, SCGB1D1, SCGB1D2, SCGB2A2, SCGB3A1, SCGB3A2, SCGN, SCHIP1, SCIN, SCML1, SCML2,
SCN11A, SCN1A, SCN2A, SCN2B, SCN3B, SCN4A, SCN4B, SCN5A, SCN7A, SCN8A, SCN9A, SCNN1G, SCOC, SCRIB, SCT, SCTR, SCUBE1, SCUBE3, SCYL1, SCYL2, SDAD1, SDC1, SDC2, SDC3, SDC4,
SDCBP, SDCBP2, SDCBP2-AS1, SDCCAG8, SDF4, SDHA, SDHAF2, SDK1, SDK2, SDS, SEC11A, SEC11C, SEC13, SEC14L1, SEC14L2, SEC14L3, SEC14L4, SEC14L5, SEC16A, SEC16B, SEC22A, SEC23B, SEC24B, SEC24C, SEC24D,
SEC31A, SEC31B, SEC61A1, SECISBP2, SECISBP2L, SEL1L2, SEL1L3, SELENBP1, SELENOF, SELENOH, SELENOK, SELENOM, SELENON, SELENOO, SELENOV, SELL, SELP, SEM1, SEMA3B, SEMA3F, SEMA3G, SEMA4A, SEMA4D, SEMA4G, SEMA5A,
SEMA5B, SEMA6A, SEMA6C, SEMA6D, SEMA7A, SENP2, SENP3, SENP3-EIF4A1, SENP5, SENP6, SENP8, SEPHS1, SEPT5-GP1BB, SEPTIN1, SEPTIN11, SEPTIN2, SEPTIN3, SEPTIN4, SEPTIN6, SEPTIN7, SEPTIN8, SEPTIN9, SERAC1, SERBP1, SERGEF,
SERHL, SERHL2, SERINC2, SERINC3, SERPINA1, SERPINA10, SERPINA11, SERPINA12, SERPINA6, SERPINA9, SERPINB10, SERPINB11, SERPINB13, SERPINB2, SERPINB3, SERPINB5, SERPINB6, SERPINB7, SERPINB8, SERPIND1, SERPINE1, SERPINE3, SERPINF1, SERPING1, SERPINH1,
SERPINI1, SERPINI2, SERTAD1, SERTAD2, SERTAD4, SERTAD4BP, SERTM1, SERTM2, SESN1, SESN2, SESN3, SET, SETD1B, SETD2, SETD3, SETD5, SEZ6, SEZ6L, SF1, SF3A3, SF3B2, SF3B3, SF3B4, SFI1, SFMBT2,
SFR1, SFRP1, SFRP5, SFTA1P, SFTA2, SFTPA1, SFTPB, SFTPC, SFTPD, SFXN3, SFXN5, SGCA, SGCG, SGIP1, SGK1, SGK2, SGK3, SGMS1, SGMS2, SGO2, SGPP2, SGSH, SGSM1, SGSM2, SGSM3,
SGTB, SH2B1, SH2B2, SH2B3, SH2D1A, SH2D2A, SH2D3A, SH2D4B, SH2D6, SH2D7, SH3BGRL3, SH3BP1, SH3BP2, SH3BP5L, SH3D19, SH3GL1, SH3GL2, SH3PXD2A, SH3PXD2A-AS1, SH3PXD2B, SH3RF1, SH3RF2, SH3RF3, SH3TC1, SH3TC2,
SHANK1, SHANK2, SHANK2-AS1, SHANK3, SHB, SHBG, SHD, SHE, SHF, SHH, SHISA3, SHISA6, SHISA8, SHISAL2A, SHISAL2B, SHLD2, SHMT2, SHOC1, SHOC2, SHPRH, SHROOM1, SHROOM2, SHROOM3, SHTN1, SIAE,
SIAH1, SIAH2, SIAH3, SIDT1, SIDT2, SIGIRR, SIGLEC1, SIGLEC12, SIGLEC14, SIGLEC15, SIGLEC16, SIGLEC5, SIGLEC8, SIGLEC9, SIGLECL1, SIGMAR1, SIK2, SIK3, SIKE1, SIL1, SIM2, SIN3B, SIPA1L1, SIPA1L2, SIPA1L3,
SIRAL2, SIRPA, SIRPB1, SIRPB2, SIRPG, SIRT1, SIRT2, SIRT3, SIRT6, SIRT7, SIT1, SIX1, SIX3, SIX4, SIX5, SIX6, SKAP1, SKIL, SKINT1L, SKOR1, SKOR2, SKP1, SKP2, SLAIN1, SLAMF1,
SLAMF6, SLAMF7, SLAMF8, SLAMF9, SLC10A3, SLC10A6, SLC10A7, SLC11A1, SLC11A2, SLC12A1, SLC12A2, SLC12A3, SLC12A4, SLC12A5, SLC12A6, SLC12A8, SLC13A2, SLC13A3, SLC13A5, SLC14A1, SLC14A2, SLC15A1, SLC15A2, SLC15A3, SLC16A10,
SLC16A12, SLC16A13, SLC16A14, SLC16A2, SLC16A3, SLC16A5, SLC16A7, SLC16A8, SLC17A4, SLC17A7, SLC17A9, SLC18A1, SLC18A3, SLC19A1, SLC19A4P, SLC1A2, SLC1A3, SLC1A4, SLC1A6, SLC1A7, SLC22A11, SLC22A12, SLC22A13, SLC22A14, SLC22A15,
SLC22A17, SLC22A2, SLC22A20P, SLC22A23, SLC22A25, SLC22A31, SLC22A4, SLC22A5, SLC22A6, SLC22A7, SLC22A8, SLC22A9, SLC23A2, SLC23A3, SLC24A1, SLC24A3, SLC24A4, SLC24A5, SLC25A1, SLC25A10, SLC25A11, SLC25A13, SLC25A17, SLC25A18, SLC25A19,
SLC25A2, SLC25A20, SLC25A22, SLC25A25, SLC25A28, SLC25A29, SLC25A35, SLC25A37, SLC25A38, SLC25A39, SLC25A3P1, SLC25A42, SLC25A43, SLC25A44, SLC25A47, SLC25A48, SLC25A5, SLC25A53, SLC26A10P, SLC26A3, SLC26A4, SLC26A6, SLC26A8, SLC27A2, SLC27A3,
SLC27A5, SLC28A1, SLC28A2, SLC28A3, SLC29A1, SLC29A3, SLC29A4, SLC2A1, SLC2A1-DT, SLC2A12, SLC2A13, SLC2A2, SLC2A3, SLC2A4, SLC2A4RG, SLC2A5, SLC2A6, SLC2A7, SLC2A8, SLC2A9, SLC30A7, SLC30A8, SLC31A1, SLC31A2, SLC32A1,
SLC33A2, SLC34A1, SLC34A2, SLC34A3, SLC35A2, SLC35A3, SLC35A4, SLC35A5, SLC35B1, SLC35B3, SLC35B4, SLC35C1, SLC35D2, SLC35D3, SLC35D4, SLC35E2B, SLC35E4, SLC35F1, SLC35F2, SLC35F3, SLC35F6, SLC35G1, SLC35G2, SLC35G6, SLC35H1,
SLC36A1, SLC36A2, SLC37A1, SLC37A2, SLC37A3, SLC37A4, SLC38A10, SLC38A11, SLC38A3, SLC38A4, SLC38A5, SLC38A6, SLC38A7, SLC38A8, SLC38A9, SLC39A1, SLC39A10, SLC39A11, SLC39A12, SLC39A13, SLC39A14, SLC39A2, SLC3A2, SLC40A1, SLC41A3,
SLC43A1, SLC43A2, SLC43A3, SLC44A1, SLC44A2, SLC44A3, SLC45A1, SLC45A2, SLC45A4, SLC46A1, SLC47A1, SLC47A2, SLC49A4, SLC4A1, SLC4A1AP, SLC4A2, SLC4A3, SLC4A4, SLC4A5, SLC4A8, SLC4A9, SLC50A1, SLC51A, SLC52A2, SLC5A1,
SLC5A11, SLC5A2, SLC5A5, SLC5A6, SLC5A7, SLC5A9, SLC60A1, SLC60A2, SLC67A2, SLC68A1, SLC6A1, SLC6A1-AS1, SLC6A11, SLC6A12, SLC6A13, SLC6A15, SLC6A17, SLC6A19, SLC6A2, SLC6A6, SLC6A9, SLC71A2, SLC75A1, SLC7A10, SLC7A11,
SLC7A11-AS1, SLC7A2, SLC7A4, SLC7A6, SLC7A7, SLC7A8, SLC8A3, SLC9A1, SLC9A2, SLC9A4, SLC9A5, SLC9A6, SLC9A8, SLC9A9, SLC9A9-AS1, SLC9B2, SLCO2A1, SLCO2B1, SLCO3A1, SLCO4A1, SLCO5A1, SLED1, SLF1, SLF2, SLFN12,
SLFN5, SLIRP-OT1, SLIT2, SLIT3, SLITRK2, SLITRK4, SLK, SLMAP, SLMO2-ATP5E, SLN, SLPI, SLURP1, SLX4, SLX4IP, SMAD1, SMAD2, SMAD3, SMAD4, SMAD5-AS1, SMAD6, SMAD7, SMAP1, SMAP2, SMARCA2, SMARCA4,
SMARCAD1, SMARCAL1, SMARCB1, SMARCC1, SMARCC2, SMARCD2, SMC1A, SMC1B, SMC2, SMC3, SMC4, SMC5, SMCO4, SMCP, SMDT1, SMG1P1, SMG7, SMG9, SMIM1, SMIM12, SMIM13, SMIM18, SMIM2-IT1, SMIM21, SMIM29,
SMIM35, SMIM45, SMIM7, SMKR1, SMLR1, SMN2, SMO, SMOC2, SMOX, SMPD1, SMPD3, SMR3A, SMR3B, SMS, SMTN, SMTNL1, SMTNL2, SMYD1, SMYD2, SMYD4, SMYD5, SNAI3, SNAPC3, SNAPC4, SNAPC5,
SNAR-F, SNCAIP, SNCAIP-AS3, SNCB, SNCG, SND1, SNED1, SNHG10, SNHG11, SNHG14, SNHG15, SNHG17, SNHG28, SNHG3, SNHG4, SNN, SNORA1, SNORA11, SNORA11B, SNORA11C, SNORA11D, SNORA13, SNORA17B, SNORA21, SNORA22,
SNORA25, SNORA26, SNORA27, SNORA28, SNORA2B, SNORA31, SNORA35, SNORA36C, SNORA38, SNORA38B, SNORA40, SNORA52, SNORA54, SNORA59B, SNORA5C, SNORA6, SNORA62, SNORA67, SNORA68, SNORA70, SNORA70C, SNORA70E, SNORA70G, SNORA71A, SNORA71D,
SNORA74A, SNORA75, SNORA77, SNORA79, SNORA84, SNORA9, SNORC, SNORD10, SNORD104, SNORD112, SNORD113-4, SNORD113-9, SNORD114-1, SNORD114-12, SNORD114-14, SNORD114-31, SNORD121A, SNORD121B, SNORD127, SNORD12B, SNORD15B, SNORD17, SNORD21, SNORD23, SNORD27,
SNORD31, SNORD36A, SNORD37, SNORD46, SNORD5, SNORD53, SNORD54, SNORD58B, SNORD66, SNORD68, SNORD70, SNORD73A, SNORD74, SNORD75, SNORD77, SNORD81, SNORD84, SNORD91A, SNORD92, SNORD93, SNORD94, SNORD96B, SNRK, SNRNP200, SNRNP25,
SNRNP35, SNRNP48, SNRPA, SNRPA1, SNRPB, SNRPB2, SNRPC, SNRPD1, SNRPD2, SNRPE, SNRPF, SNRPN, SNTG1, SNTN, SNUPN, SNX1, SNX10, SNX11, SNX12, SNX14, SNX17, SNX18, SNX19, SNX21, SNX22,
SNX24, SNX25, SNX27, SNX29, SNX29P2, SNX30, SNX33, SNX5, SNX7, SNX8, SNX9, SOAT1, SOAT2, SOCS1, SOCS2, SOCS2-AS1, SOCS3, SOCS5, SOCS7, SOD1, SOD2, SOD3, SOFU1, SON, SORBS1,
SORBS2, SORBS3, SORCS1, SORCS2, SORCS3, SORD, SORL1, SOST, SOWAHD, SOX10, SOX11, SOX13, SOX14, SOX2, SOX2-OT, SOX21, SOX5, SOX6, SOX7, SOX8, SP1, SP100, SP110, SP140L, SP2,
SP3, SP6, SP8, SPACA1, SPACA3, SPACA7, SPACA9, SPACDR, SPAG11A, SPAG11B, SPAG16, SPAG4, SPAG5, SPAG5-AS1, SPAG6, SPAG7, SPAG8, SPAG9, SPART, SPART-AS1, SPAST, SPATA12, SPATA13, SPATA13-AS1, SPATA17,
SPATA18, SPATA19, SPATA20, SPATA24, SPATA3, SPATA31A6, SPATA31D5P, SPATA31E1, SPATA31F1, SPATA32, SPATA42, SPATA46, SPATA6L, SPATA8, SPATA9, SPATC1, SPATC1L, SPATS1, SPATS2L, SPC24, SPCS3, SPDYA, SPDYC, SPECC1, SPEF1,
SPEG, SPEM1, SPEM2, SPEN, SPHAR, SPHK1, SPHK2, SPI1, SPIB, SPIC, SPICE1, SPIN1, SPIN2A, SPIN2B, SPIN3, SPINDOC, SPINK13, SPINK14, SPINK4, SPINK5, SPINK6, SPINT1, SPINT2, SPINT4, SPIRE2,
SPMAP1, SPMAP2L, SPMIP11, SPMIP2, SPMIP3, SPMIP6, SPMIP8, SPMIP9, SPN, SPNS3, SPO11, SPOCD1, SPOCK2, SPON1, SPOP, SPOPL, SPOUT1, SPP1, SPP2, SPPL2A, SPPL2B, SPPL3, SPR, SPRED2, SPRING1,
SPRR1A, SPRR1B, SPRR2A, SPRR2B, SPRR2C, SPRR2D, SPRR2E, SPRR2F, SPRR3, SPRR4, SPRY1, SPRY3, SPRY4, SPRYD3, SPRYD7, SPSB1, SPSB2, SPSB3, SPSB4, SPTA1, SPTAN1, SPTB, SPTBN1, SPTBN2, SPTBN4,
SPTBN5, SQOR, SQSTM1, SRA1, SRARP, SRC, SRCIN1, SRD5A1, SRD5A3, SRD5A3-AS1, SREBF1, SREBF2, SRF, SRFBP1, SRGAP1, SRGAP2, SRGAP2C, SRGAP2D, SRGAP3, SRGN, SRI, SRL, SRM, SRMS, SRP68,
SRP9, SRPK3, SRPRA, SRPX, SRPX2, SRRD, SRRM1, SRRM2, SRRM3, SRRM4, SRSF11, SRSF4, SRSF5, SS18, SS18L1, SS18L2, SSB, SSBP3, SSBP4, SSC5D, SSH1, SSH2, SSH3, SSMEM1, SSPOP,
SSR3, SSR4, SSR4P1, SSRP1, SST, SSTR1, SSTR2, SSTR3, SSTR4, SSUH2, SSX1, SSX6P, ST14, ST18, ST20, ST3GAL3, ST3GAL4, ST3GAL5, ST6GAL1, ST6GAL2, ST6GALNAC2, ST6GALNAC3, ST6GALNAC5, ST7, ST7-AS2,
ST8SIA2, ST8SIA3, ST8SIA4, ST8SIA5, ST8SIA6, STAB1, STAB2, STAC, STAC3, STAG1, STAG2, STAM2, STAMBPL1, STARD13, STARD13-AS, STARD3, STARD4-AS1, STARD8, STARD9, STAT1, STAT2, STAT4, STAT5B, STAT6, STAU1,
STAU2, STAU2-AS1, STBD1, STEAP1, STEAP1B, STEAP2, STEAP3, STEEP1, STH, STIL, STIM1, STIM2, STIMATE-MUSTN1, STING1, STK11IP, STK16, STK24, STK25, STK26, STK3, STK31, STK32A, STK32B, STK32C, STK36,
STK38L, STK39, STK4, STK40, STMN1, STMN2, STMN3, STMN4, STMND1, STMP1, STOML1, STOML2, STOML3, STON1-GTF2A1L, STON2, STOX2, STPG1, STPG3, STPG4, STRA13, STRA6, STRA8, STRADA, STRAP, STRC,
STRIP1, STRIP2, STRN4, STT3A, STT3B, STX11, STX12, STX16, STX18, STX1A, STX1B, STX2, STX3, STX4, STX5, STXBP1, STXBP2, STXBP3, STXBP4, STXBP5, STXBP5-AS1, STXBP5L, STXBP6, STYXL1, STYXL2,
SUB1, SUCLG1, SUCNR1, SUFU, SUGP1, SUGP2, SUGT1P4-STRA6LP-CCDC180, SULF1, SULF2, SULT1A3, SULT1A4, SULT1B1, SULT1C5P, SULT2B1, SULT4A1, SUMO1P1, SUMO3, SUMO4, SUN1, SUPT16H, SUPT20HL2, SUPT3H, SUPT4H1, SUPT5H, SUPT6H,
SURF4, SUSD2, SUSD3, SUSD4, SUSD6, SUZ12, SUZ12P1, SV2A, SV2B, SVBP, SVEP1, SVIL, SWAP70, SWINGN, SWSAP1, SYCE1, SYCE1L, SYCE2, SYCP1, SYCP2, SYCP2L, SYCP3, SYDE1, SYDE2, SYF2,
SYK, SYMPK, SYN1, SYN2, SYNC, SYNDIG1, SYNE1, SYNE2, SYNE3, SYNGR1, SYNGR3, SYNJ2, SYNJ2-IT1, SYNPO, SYNPO2, SYNPO2L, SYNPR, SYNPR-AS1, SYNRG, SYPL2, SYS1, SYT1, SYT11, SYT12, SYT13,
SYT14, SYT16, SYT17, SYT5, SYT7, SYT8, SYT9, SYTL1, SYTL2, SYTL3, SYTL5, SZRD1, SZT2, TAAR2, TAAR5, TAAR6, TAAR8, TAAR9, TAB2, TAC1, TAC3, TAC4, TACC1, TACC2, TACC3,
TACR2, TACR3, TADA2B, TADA3, TAF1, TAF10, TAF1A, TAF1C, TAF2, TAF4, TAF5, TAF5L, TAF6, TAF6L, TAF7L, TAF8, TAFA1, TAFA3, TAFA5, TAFAZZIN, TAGAP, TAGLN, TAGLN2, TAGLN3, TAL1,
TAMALIN, TAMM41, TANC1, TANC2, TANGO2, TANK, TAOK2, TAOK3, TAP2, TAPBP, TAPBPL, TAPT1, TAPT1-AS1, TARBP2, TARM1, TARP, TARS1, TARS3, TAS1R2, TAS1R3, TAS2R1, TAS2R16, TAS2R3, TAS2R38, TAS2R39,
TAS2R4, TAS2R40, TAS2R5, TASL, TASP1, TAT, TATDN2, TATDN3, TAX1BP1, TAX1BP3, TBATA, TBC1D1, TBC1D10A, TBC1D10B, TBC1D10C, TBC1D13, TBC1D14, TBC1D15, TBC1D16, TBC1D17, TBC1D2, TBC1D22A, TBC1D22B, TBC1D24, TBC1D2B,
TBC1D30, TBC1D7, TBC1D8, TBC1D8B, TBC1D9B, TBCA, TBCC, TBCD, TBCE, TBCEL, TBCK, TBL1X, TBL1XR1, TBL2, TBL3, TBP, TBPL1, TBR1, TBX1, TBX10, TBX18, TBX2, TBX20, TBX21, TBX22,
TBX3, TBX4, TBX5, TBX5-AS1, TBXAS1, TBXT, TCAF2, TCAIM, TCAM1P, TCAP, TCEA1, TCEA2, TCEA3, TCEAL2, TCEAL3, TCEAL4, TCEAL5, TCEAL7, TCEAL8, TCERG1L, TCF12, TCF15, TCF19, TCF25, TCF3,
TCF4, TCF7, TCF7L2, TCIM, TCIRG1, TCL1A, TCL1B, TCL6, TCN2, TCOF1, TCP1, TCP10L3, TCP11L1, TCP11X2, TCTN1, TDG, TDH, TDP1, TDP2, TDRD1, TDRD10, TDRD3, TDRD7, TDRD9, TDRKH,
TEAD1, TEAD2, TEAD4, TEC, TECPR1, TECR, TECTB, TEDC1, TEDC2, TEF, TEKT3, TELO2, TENM1, TENM2, TENM4, TENT4A, TENT4B, TENT5A, TENT5B, TENT5C, TEPSIN, TERB1, TERB2, TERC, TERF2,
TERF2IP, TES, TESC, TESK1, TESMIN, TESPA1, TET1, TET3, TEX101, TEX11, TEX12, TEX13B, TEX14, TEX19, TEX261, TEX264, TEX28, TEX35, TEX36, TEX38, TEX41, TEX55, TEX56P, TEX9, TF,
TFAP2A, TFAP2C, TFAP2D, TFAP2E, TFAP4, TFE3, TFEB, TFEC, TFF1, TFF3, TFIP11, TFPI, TFPI2, TFR2, TG, TGFA, TGFB1, TGFB1I1, TGFB2, TGFB3, TGFBI, TGFBR1, TGFBR2, TGIF1, TGIF2,
TGIF2LX, TGM1, TGM2, TGM3, TGM5, TGM6, TGM7, TGOLN2, TH, THADA, THAP7, THAP9, THBD, THBS1, THBS2, THBS3, THEM5, THEM6, THEMIS, THEMIS2, THOC1, THOC2, THOC5, THOP1, THPO,
THRB, THRB-AS1, THSD4, THSD7A, THSD7B, THTPA, THUMPD1, THUMPD2, THUMPD3, THYN1, TIAM1, TIAM2, TIE1, TIFAB, TIGD1, TIGIT, TIMELESS, TIMM10, TIMM10B, TIMM17B, TIMM21, TIMM22, TIMM44, TIMM50, TIMP4,
TINAGL1, TINF2, TIPARP-AS1, TIPE1, TIPE2, TIPIN, TJAP1, TJP2, TJP3, TK1, TK2, TKFC, TKT, TKTL2, TLCD1, TLCD3A, TLCD3B, TLCD5, TLDC2, TLE1, TLE3, TLE5, TLK1, TLK2, TLL1,
TLN1, TLN2, TLNRD1, TLR10, TLR2, TLR3, TLR5, TLR7, TLR8, TLR8-AS1, TLR9, TLX1, TLX1NB, TLX2, TM2D3, TM4SF1, TM4SF18, TM4SF19-DYNLT2B, TM4SF5, TM6SF1, TM6SF2, TM7SF2, TM9SF1, TM9SF2, TM9SF3,
TM9SF4, TMA16, TMA7, TMBIM1, TMC1, TMC2, TMC3, TMC4, TMC5, TMC6, TMC8, TMCC2, TMCO4, TMCO5A, TMCO5B, TMCO6, TMED1, TMED11P, TMED8, TMED9, TMEFF1, TMEFF2, TMEM100, TMEM101, TMEM102,
TMEM105, TMEM106A, TMEM108, TMEM109, TMEM11, TMEM115, TMEM116, TMEM117, TMEM120A, TMEM120B, TMEM121, TMEM121B, TMEM125, TMEM126A, TMEM127, TMEM128, TMEM131, TMEM131L, TMEM132A, TMEM132B, TMEM132E, TMEM134, TMEM139, TMEM141, TMEM143,
TMEM144, TMEM145, TMEM147, TMEM14A, TMEM14B, TMEM150A, TMEM150B, TMEM151A, TMEM151B, TMEM156, TMEM160, TMEM161A, TMEM161B, TMEM161B-DT, TMEM163, TMEM165, TMEM167A, TMEM167B, TMEM169, TMEM17, TMEM171, TMEM174, TMEM175, TMEM176A, TMEM176B,
TMEM178A, TMEM178B, TMEM179, TMEM181, TMEM182, TMEM183A, TMEM184B, TMEM185A, TMEM187, TMEM190, TMEM191C, TMEM198, TMEM200A, TMEM201, TMEM202, TMEM203, TMEM204, TMEM208, TMEM209, TMEM212, TMEM213, TMEM217, TMEM218, TMEM219, TMEM221,
TMEM222, TMEM223, TMEM225, TMEM229A, TMEM229B, TMEM230, TMEM232, TMEM235, TMEM237, TMEM238L, TMEM239, TMEM240, TMEM242, TMEM245, TMEM247, TMEM252, TMEM253, TMEM255B, TMEM256, TMEM258, TMEM26, TMEM266, TMEM268, TMEM272, TMEM273,
TMEM278, TMEM33, TMEM37, TMEM38A, TMEM39A, TMEM39B, TMEM40, TMEM41A, TMEM43, TMEM44, TMEM44-AS1, TMEM45A, TMEM45B, TMEM50A, TMEM51, TMEM52, TMEM53, TMEM54, TMEM59, TMEM62, TMEM63A, TMEM63B, TMEM63C, TMEM64, TMEM69,
TMEM72, TMEM74B, TMEM80, TMEM82, TMEM86A, TMEM87A, TMEM87B, TMEM88, TMEM8B, TMEM9, TMEM91, TMEM92, TMEM94, TMEM95, TMEM97, TMEM98, TMEM9B-AS1, TMIE, TMOD1, TMOD2, TMOD3, TMOD4, TMPRSS11BNL, TMPRSS11E, TMPRSS11GP,
TMPRSS13, TMPRSS4, TMPRSS6, TMPRSS7, TMSB10, TMSB4X, TMT1A, TMTC1, TMTC4, TMUB2, TMX2, TMX2-CTNND1, TMX4, TNC, TNFAIP1, TNFAIP2, TNFAIP3, TNFAIP8, TNFAIP8L2-SCNM1, TNFRSF11B, TNFRSF13C, TNFRSF1A, TNFRSF1B, TNFRSF21, TNFRSF25,
TNFRSF4, TNFRSF8, TNFSF10, TNFSF11, TNFSF12, TNFSF12-TNFSF13, TNFSF13, TNFSF18, TNFSF8, TNIK, TNIP1, TNIP2, TNK2, TNKS, TNMD, TNN, TNNC1, TNNI1, TNNI2, TNNI3, TNNI3K, TNNT1, TNNT2, TNNT3, TNP1,
TNPO1, TNPO2, TNR, TNRC18, TNRC6A, TNRC6B, TNRC6C, TNS1, TNS2, TNS3, TNXB, TOB1-AS1, TOB2, TOGARAM2, TOM1, TOM1L1, TOM1L2, TOMM20, TOMM40, TOMM40L, TOMM5, TONSL, TOP1, TOP3B, TOPAZ1,
TOR1A, TOR1AIP2, TOR2A, TOR3A, TOR4A, TOX2, TP53, TP53BP1, TP53I13, TP53INP2, TP53RK, TP53TG5, TP63, TP73, TPBG, TPCN1, TPCN2, TPD52L1, TPD52L2, TPGS2, TPH1, TPH2, TPI1, TPI1P2, TPK1,
TPM1, TPM2, TPM3, TPM4, TPP1, TPP2, TPPP3, TPRA1, TPRG1, TPRG1L, TPRKB, TPRN, TPSAB1, TPSB2, TPSG1, TPTE2P1, TPX2, TRA, TRA2B, TRABD2A, TRABD2B, TRAC, TRADD, TRAF2, TRAF3,
TRAF3IP2, TRAF3IP3, TRAF4, TRAF5, TRAF7, TRAFD1, TRAIP, TRAK1, TRAK2, TRAPPC14, TRIR, TRMT9B, TSLIG2, TSLIG3C, TSPOAP1, TSPOAP1-AS1, TZMP1, UQCC4, UQCC5, UQCC6, UTP4, VEGFD, VIRMA, VPS35L, WASHC2C,
WASHC4, WASHC5, WHR1, WHRN, YJU2, YJU2B, YWHAH-AS1, ZBED11, ZC3H11D, ZFTRAF1, ZNF22-AS1, ZNF875, ZNG1A, ZNG1C, ZNRD2

Gene set: ETS2
v-ets avian erythroblastosis virus E26 oncogene homolog 2. This gene encodes a transcription factor which regulates genes involved in development and apoptosis. The encoded protein is also a protooncogene and shown to be involved in regulation of telomerase. A pseudogene of this gene is located on the X chromosome. Alternative splicing results in multiple transcript variants. [provided by RefSeq, Jan 2012] (NCBI Entrez Gene Database, 2114)
